# lysosomal membrane

Organism: Bos taurus
Source: Gene Ontology annotations
Aspect: cellular component
Evidence codes: IBA biological aspect of ancestor; IDA direct assay; IEA electronic annotation; ISS sequence or structural similarity

The lipid bilayer surrounding the lysosome and separating its contents from the cell cytoplasm.

Genes annotated directly (31):
- ARF1 (ADP ribosylation factor 1): located in, ISS
- ARL8B (ADP ribosylation factor like GTPase 8B): colocalizes with, IEA; ISS | is active in, IBA | located in, ISS; IEA
- ATP1A1 (ATPase Na+/K+ transporting subunit alpha 1): located in, ISS
- ATP6V0C (ATPase H+ transporting V0 subunit c): is active in, ISS | located in, IEA
- ATP6V0D1 (ATPase H+ transporting V0 subunit d1): is active in, IEA; ISS; IBA | located in, ISS; IEA
- ATP6V1A (ATPase H+ transporting V1 subunit A): is active in, ISS; IBA | located in, IEA
- DEPDC5 (DEP domain containing 5, GATOR1 subcomplex subunit): is active in, IBA; IEA | located in, IEA
- HSPA8 (heat shock protein family A (Hsp70) member 8): is active in, ISS | located in, ISS; IEA
- LAMP1 (lysosomal associated membrane protein 1): is active in, IEA; IBA | located in, IDA PMID:21926345; IEA; ISS
- LAMTOR1 (late endosomal/lysosomal adaptor, MAPK and MTOR activator 1): is active in, ISS; IBA | located in, ISS; IEA
- LAMTOR2 (late endosomal/lysosomal adaptor, MAPK and MTOR activator 2): is active in, ISS; IEA | located in, ISS; IEA
- LAMTOR3 (late endosomal/lysosomal adaptor, MAPK and MTOR activator 3): is active in, ISS
- LAMTOR4 (late endosomal/lysosomal adaptor, MAPK and MTOR activator 4): is active in, IEA; ISS
- LAMTOR5 (late endosomal/lysosomal adaptor, MAPK and MTOR activator 5): is active in, ISS
- LAPTM4B (lysosomal protein transmembrane 4 beta): located in, IEA; ISS | is active in, IBA
- LAPTM5 (lysosomal protein transmembrane 5): located in, IEA | is active in, IBA
- LMBRD1 (LMBR1 domain containing 1): located in, IEA; ISS | is active in, IBA
- MCOLN1 (mucolipin TRP cation channel 1): is active in, IBA; IEA
- MFSD1 (major facilitator superfamily domain containing 1): is active in, ISS | located in, ISS; IEA
- MROH1 (maestro heat like repeat family member 1): is active in, ISS; IEA | located in, ISS; IEA
- NPRL2 (NPR2 like, GATOR1 complex subunit): is active in, ISS; IEA | located in, ISS; IEA
- RHEB (Ras homolog, mTORC1 binding): located in, IEA; ISS | is active in, ISS
- RRAGA (Ras related GTP binding A): is active in, ISS | located in, ISS; IEA
- SAR1A (secretion associated Ras related GTPase 1A): is active in, IEA | located in, ISS; IEA
- SAR1B (secretion associated Ras related GTPase 1B): is active in, IEA | located in, ISS; IEA
- SLC11A1 (solute carrier family 11 member 1): located in, IEA; ISS | is active in, IBA
- SLC46A3 (solute carrier family 46 member 3): is active in, IEA; IBA | located in, IEA; ISS
- SMPD1 (sphingomyelin phosphodiesterase 1): located in, IDA PMID:21926345
- VAMP2 (vesicle associated membrane protein 2): located in, IDA PMID:21926345
- VAMP7 (vesicle associated membrane protein 7): is active in, IBA | located in, IEA; ISS PMID:10459012
- VPS16 (VPS16 core subunit of CORVET and HOPS complexes): is active in, IBA; IEA | located in, IEA; ISS

Genes annotated directly: located in, IEA (121):
SLC2A6 ITM2C RRAGD CD1B5 SPAG9 SPAAR ACP3 ATP10B F1MFJ1 VPS41 HPSE LAMP2 MYO7A G5E5G7 LRRC8E RRAGB M6PR WDR81 SLC17A5 ABCA2 FCMR CLN3 TMEM63C LOC787679 FNIP1
SLC12A9 CLCN3 RAB44 ATP6V1G1 LOC512286 TSPAN1 VPS13A GRN CHMP4C LOC539009 SLC39A8 TPCN2 FNIP2 TAB2 PLEKHM1 LITAFD RNF152 CD1B OSBPL9 BOLA-DRA MFSD12 CD68 NPC1 BORCS8 GPR143
TFEB TMEM63B NEU1 F1MHU6 WDR59 AP5M1 MIOS LAMP3 ABCA5 CCZ1 RAB39A LOC781726 BORCS6 BOLA-DMB TMEM165 CHMP6 TRPM2 CD164 ARF6 PIP4P1 LRBA CD1E TMEM9 SLC35F6 SLC31A2
HPS6 TM9SF1 FFAR4 A0ABI0NSB2 ABCB9 SORT1 CD1A MARCHF1 ATP13A2 KCNK6 CHMP3 RILP CUBN CHMP1B MTOR LOC782367 LOC512464 SLC30A10 LITAF CHMP5 CD1D SPNS1 TMEM9B A0AAA9RZ99 GPR137C
VPS33B RAB12 SPPL2A WDR24 LOC507930 ATP6V1E1 TECPR1 SLC30A2 KICS2 SPPL2B CHMP4A PLEKHM2 SLC38A9 G3X693 LOC788175 TPCN1 CTSD OSBPL10 VPS11 MITF SYT7

Genes annotated directly: is active in, IBA (17):
A0A3Q1LT19, ATP6V0D2, B2M, BOLA-DOA, BOLA-DQA2, BOLA-DQB1, BOLA-DRB2, BOLA-DRB3, CLCN6, F1MUR8, G5E5T5, HGSNAT, LAMP5, SZT2, TMEM106A, TMEM192, TMEM44

Genes annotated directly: is active in, IEA | located in, IEA (7):
- ATP6V1D (ATPase H+ transporting V1 subunit D)
- RNF167 (ring finger protein 167)
- SLC17A9 (solute carrier family 17 member 9)
- SLC7A11 (solute carrier family 7 member 11)
- TMEM63A (transmembrane protein 63A)
- TSC2 (TSC complex subunit 2)
- VPS33A (VPS33A core subunit of CORVET and HOPS complexes)

Genes annotated directly: is active in, IBA | located in, IEA (11):
- SLC15A3 (solute carrier family 15 member 3)
- SLC66A1 (solute carrier family 66 member 1)
- LOC112441543 (natural resistance-associated macrophage protein 2-like)
- F1MY67
- SCARB2 (scavenger receptor class B member 2)
- GPR137B (G protein-coupled receptor 137B)
- TRIM23 (tripartite motif containing 23)
- ARL8A (ADP ribosylation factor like GTPase 8A)
- CLCN7 (chloride voltage-gated channel 7)
- SLC11A2 (solute carrier family 11 member 2)
- SLC48A1 (solute carrier family 48 member 1)

Genes annotated directly: located in, IEA; ISS (14):
TFE3 GBA1 ITFG2 VTI1B GAA SLC30A3 RAB7A SLC29A3 MLST8 BORCS7 TMEM175 ACP2 TASL UBXN6

Genes annotated directly: is active in, IEA (5):
NPRL3, RPTOR, DEPTOR, TLR7, PPT1

Genes annotated directly: located in, ISS; IEA (35):
TMEM150C SLC37A3 TMEM45B RNF183 BLOC1S1 VOPP1 TMEM163 MAPKAP1 TM4SF5 ABHD6 DRAM2 SLC15A4 CDIP1 SLC30A4 P2RX4 TMEM59 SLC39A14 SLC26A11 FLCN TBC1D7 SEH1L SLC7A14 SLC38A7 PSEN2 KXD1
CD63 NEU3 BORCS5 SEC13 ATP6AP2 MARCHF2 GLMP BRI3 MARCHF8 VAMP8

Genes annotated directly: is active in, IBA | located in, ISS; IEA (10):
CLN5, CTNS, CYB561A3, GPR137, LAPTM4A, PIP4P2, RNF13, TM6SF1, TMEM106B, TMEM79

Further genes annotated to more specific terms (7):
- RAB30 (RAB30, member RAS oncogene family)
- RAB39B (RAB39B, member RAS oncogene family)
- STXBP2 (syntaxin binding protein 2)
- MPEG1 (macrophage expressed 1)
- STX17 (syntaxin 17)
- STING1 (stimulator of interferon response cGAMP interactor 1)
- NKG7 (natural killer cell granule protein 7)

Identifier: GO:0005765
Synonyms: lysosome membrane
Parent terms: is a lytic vacuole membrane; part of lysosome
Child terms with annotated genes: azurophil granule membrane (1); endolysosome membrane (5); lysosomal proton-transporting V-type ATPase complex (3); phagolysosome membrane (2); cytoplasmic side of lysosomal membrane (4); cytolytic granule membrane (4); autolysosome membrane (4); lysosomal HOPS complex (1)
